Ubp3-Bre5 deubiquitination complex
Candida albicans SC5314, Gene Ontology annotations

A protein complex that cleaves ubiquitin from specific substrates. In the budding yeast Saccharomyces cerevisiae, this complex consists of Ubp3p and Bre5p.

Identifier: GO:1990861
Synonyms: Ubp3-Bre5 ubiquitin protease complex
Parent terms: is a peptidase complex
Aspect: cellular component
Evidence codes: IBA biological aspect of ancestor

Genes annotated directly (1):
- CAALFM_C604290WA (uncharacterized protein): part of, IBA
